GO term: L-glutamate biosynthetic process
Species: Caenorhabditis elegans
Database: Gene Ontology annotations
Description: The chemical reactions and pathways resulting in the formation of L-glutamate, the L enantiomer anion of 2-aminopentanedioic acid.
Identifier: GO:0097054
Synonyms: L-glutamate anabolism; L-glutamate biosynthesis; L-glutamate formation; L-glutamate synthesis
Parent terms: is a glutamate metabolic process; is a glutamate family amino acid biosynthetic process; is a dicarboxylic acid biosynthetic process
Aspect: biological process
Evidence codes: IBA biological aspect of ancestor; IEA electronic annotation; IMP mutant phenotype

Genes annotated directly (2):
- W07E11.1 (glutamate synthase (NADH)): involved in, IEA; IBA
- got-1.2 (Aspartate aminotransferase, cytoplasmic): involved in, IMP PMID:29649217
